# regulation of protein K48-linked ubiquitination

Organism: Macaca mulatta
Source: Gene Ontology annotations
Aspect: biological process
Evidence codes: IEA electronic annotation

Any process that modulates the rate, frequency or extent of protein K-48-linked ubiquitination, a protein ubiquitination process in which a polymer of ubiquitin, formed by linkages between lysine residues at position 48 of the ubiquitin monomers, is added to a protein. K48-linked ubiquitination targets the substrate protein for degradation.

Genes annotated directly (1):
- TCF25 (transcription factor 25): involved in, IEA

Further genes annotated to more specific terms (4):
- BIRC2 (baculoviral IAP repeat containing 2)
- GABARAP (GABA type A receptor-associated protein)
- PPIA (peptidylprolyl isomerase A)
- TRIM44 (tripartite motif containing 44)

Identifier: GO:0061945
Parent terms: is a regulation of protein polyubiquitination
Regulates: regulates protein K48-linked ubiquitination
Child terms with annotated genes: negative regulation of protein K48-linked ubiquitination (2); positive regulation of protein K48-linked ubiquitination (2)
